# extracellular matrix disassembly

Organism: Homo sapiens
Source: Harmonizome dataset GO Biological Process Annotations 2015
Set type: biological process

A process that results in the breakdown of the extracellular matrix. (Gene Ontology, GO_0022617)

Genes (118):
COL8A1, TPSAB1, ADAMTS4, PSEN1, MMP20, COL14A1, COL6A2, LAMA3, FLOT1, FURIN, MMP19, ELANE, ADAM10, COL8A2, TLL1, MMP10, ADAM15, COL12A1, COL9A2, COL7A1, KLK4, KLK7, CTRB2, TIMP2, COL5A3,
CTSD, CTSV, COL15A1, COL9A1, COL2A1, BSG, LAMC2, LAMC1, TLL2, CMA1, CAPG, CTSK, COL4A1, TIMP1, EXOC8, A2M, COL11A1, COL5A2, COL19A1, COL1A2, COL4A3, CASP3, MMP13, FBN2, COL4A2,
COL6A3, LAMB1, COL5A1, COL26A1, HPN, LAMA5, COL17A1, SH3PXD2B, FBN1, KIF9, COL3A1, MMP14, MMP1, MMP8, COL16A1, PRSS2, FN1, COL6A1, KLK2, CTSS, WASHC1, COL10A1, ADAM9, COL25A1, COL9A3,
ADAM8, MMP3, KLKB1, COL4A5, CTSB, PRSS1, MMP16, LCP1, MMP7, CAPN1, MMP11, MMP12, COL18A1, COL23A1, CD44, MMP2, GSN, NCSTN, NID1, MMP15, COL1A1, HSPG2, CAPNS1, SPP1, NOXO1,
CTSL, COL4A4, CTSG, COL13A1, LAMB3, COL4A6, ADAMTS5, BCAN, ADAM17, ELN, BMP1, COL6A5, CDH1, COL11A2, DCN, MMP9, PLG, COL6A6

Link: http://amigo.geneontology.org/amigo/term/GO:0022617
